Organism: Homo sapiens
Source: miEAA, GO Annotations indirect mature

microRNAs (1):
hsa-miR-335-5p

microRNA set: positive regulation of hydrogen peroxide biosynthetic process (GO:0010729)
